Phenotype: abnormal pulmonary trunk morphology
Species: Mus musculus
Database: Mouse Genome Informatics, Mammalian Phenotype annotations of single-gene genotypes
Description: any structural anomaly of the region of the pulmonary artery that arises from the right ventricle to the division of the right and left pulmonary artery
Identifier: MP:0000486
Parent terms: is a abnormal artery morphology
Child terms with annotated genes: pulmonary trunk hypoplasia (4); supravalvar pulmonary trunk stenosis (2); dilated pulmonary trunk (1); absent pulmonary trunk (1)

Genes whose perturbation gives this phenotype (7):
- Actn2 (actinin alpha 2): Actn2<em1Kage>/Actn2<em1Kage> PMID:36899856
- Chd7 (chromodomain helicase DNA binding protein 7): Chd7<Gt(XK403)Byg>/Chd7<+> PMID:19855134
- Cited2 (Cbp/p300-interacting transactivator, with Glu/Asp-rich carboxy-terminal domain, 2): Cited2<tm1Bha>/Cited2<+> PMID:18440989
- Fgf10 (fibroblast growth factor 10): Fgf10<tm1Ska>/Fgf10<tm1Ska> PMID:16687131
- Kat6a (K(lysine) acetyltransferase 6A): Kat6a<tm1Avo>/Kat6a<tm1Avo> PMID:22921202
- Mospd3 (motile sperm domain containing 3): Mospd3<Gt(PT1-ATG)124Wrst>/Mospd3<Gt(PT1-ATG)124Wrst> PMID:15533722
- Prrx1 (paired related homeobox 1): Prrx1<tm1Tex>/Prrx1<tm1Tex> PMID:10664157

Further genes annotated to more specific terms (8):
- Ift27 (intraflagellar transport 27)
- Pax3 (paired box 3)
- b2b913Clo
- Chrd (chordin)
- Zfpm2 (zinc finger protein, multitype 2)
- Vegfa (vascular endothelial growth factor A)
- Phc1 (polyhomeotic 1)
- Psen1 (presenilin 1)
